Organism: Homo sapiens
Source: ChEA3 tissue library, prostate
Content: genes co-expressed with the factor in samples of this tissue

Co-expressed genes (300):
PPP1R12B CACNA1C CGNL1 FARP1 HECTD4 LDLRAD4 MRTFB PGR CRACR2A PIEZO2 LRP1 AKAP13 SORBS1 MACF1 DIXDC1 UBAP1L CUX2 SVIL ARID1B SETBP1 CREBBP MCF2L RORA SIK2 CRISPLD2
MYO9A FRMD4A PBX1 VSTM4 HERC1 KMT2D LPP TNS1 HMCN1 PARVA IRAG1 FBXL20 NRIP2 SORBS2 CRY2 TACC2 FAM13C CIITA MYH11 ZBTB20 MAML2 ASH1L DDX17 CSPG4P12 NFASC
LRCH1 CD302 GOLGA8N DACT1 VPS13D SMG1P1 ACACB TMEM63A VPS13C TNRC6B FBN1 NHSL2 INSR SYT17 ACCS ITPKB ARHGEF7 STARD9 EEF2K PPM1H SYNE1 PREX2 NFIA CLMN SYT7
MYLK TEP1 AHNAK CPED1 SDK2 KCND3 DIP2C-AS1 ATXN1 RERE TRANK1 PDE3B SMG1 SLC27A1 ITGA1 NR4A1 PCSK7 PCDH10 IL10RA CSRP1 CFLAR ZNF704 HIC1 PHLDB1 SMAD4 MDM4
KATNIP NHLRC2 FMNL3 EFCAB12 SEC31B MYOCD TCF4 NOTCH2 KMT2A DNHD1 PDZRN3 SLC8A1 STON1 ABCA8 UTRN NBEA MTMR10 KANSL1 GRK3 ABI2 SNED1 ATF7IP PPP1R13B ZNF587 SATB1
ENOSF1 ACSS1 SHANK2 MARF1 C2CD3 FOS PARD3B FAT4 NWD1 A2M AFF1 N4BP2L2 CRTC3 KIF13B LRRK2 MYO15B SMG1P3 SYNPO2 TAGLN NKD1 THSD4 TNRC6C RBM47 ARL17B PLXDC2
GPR183 IL1R1 TNS2 NUMA1 CACNA1H CLEC16A PLEKHA5 SRRM2 CARD8 LRRC37A3 COL14A1 NLRC3 ITGA11 CATSPER2 AGO3 ZNF423 MED13L MLLT6 ZNF609 MYO1F CREB3L1 GK5 GALNT16 FOXO1 RREB1
BLTP1 SZT2 POU6F1 ACSS3 SCN7A SMARCA2 GARRE1 TPM1 CHD9 SLC2A10 HERC2P9 NPIPB4 PNPLA7 ARID5B ATRNL1 NPHP3 SNX1 ZNF814 CAMK4 EP400 LRP6 FREM2 PHF21B SPDYE16 AL136097.1
PARP11 SLC45A3 TPCN2 POGZ ZBTB16 MAP1A KLK2 MKX LRCH3 PHC3 ARHGEF17 DIP2C INO80D PCCA COL4A4 RIC3 BCL2L2 PLA2R1 IGFBP5 KDM5D DPY19L3 ZKSCAN1 ITIH5 CNTN1 ACAP1
NT5DC3 PIGL PARP8 BOC AFDN ENTPD5 TP53BP1 IGF1 GTF2IRD2 SMAD2 SCAND2P SMG1P4 HDAC4 PXMP4 ZNF264 CACNB2 ELAPOR1 N4BP2L1 TSHZ2 VMAC LA16C-431H6.6 SSBP2 ATM ZEB1 DIO2
FAIM2 ZNF333 ADGB MEF2D NEIL1 MON2 LDB3 NBPF9 PTGIS ABCA6 SORL1 LARGE1 COL4A3 EZH1 GTF2IRD2B BMPR1A TSC22D1 MPPED2 XYLT1 GPRASP1 PDE5A SBF2 ZNF354B DOP1B ZNF594
HHIP ZNF827 VPS53 ATP8A1 GALNT17 DENND2B ZNF875 ANKS3 VPS36 TRPC4 ZZEF1 ZEB2 GLB1L3 TRAPPC12 NOTCH2NLA ANKRD44 TMEM178B MIDEAS ZFP14 MBD5 IGSF6 CREB3L2 INTS6 KIAA1217 ZNF532

Transcription factor: DACH1 (dachshund family transcription factor 1)
